# HB51 binding targets (part 1 of 3)

Organism: Arabidopsis thaliana
Source: Plant Cistrome DAP-seq (O'Malley et al. 2016)
Assay: DAP-seq on PCR-amplified, unmethylated leaf genomic DNA
Peaks: 22579
Target rule: peak summit from 1,000 bp upstream to 200 bp downstream of the gene start

Genes with a peak near their start (7469):
AT1G03520, AT3G05936, AT1G62010, ABCI21, IQD3, AT4G35785, AT1G53460, EXT12, AT5G02350, LCR28, AT3G29070, AT5G49610, AT1G06000, AT2G39360, HSF A4A, AT5G45880, AT5G43870, AT3G15870, AT1G27090, PI, AT5G01280, AT4G11020, EMB3137, GXMT1, AT59,
AT4G01780, EFS, AT1G01840, AT1G54890, AT1G51120, AT1G51850, CAT2, AT2G15345, AT4G25250, TET5, AT1G67820, AT4G20820, UBQ13, IGMT4, AT4G22650, AT4G22592, ARFA1B, AT5G15260, AT3G02670, AT4G14650, AT1G51350, AT3G21770, AT1G13920, AT1G18460, ATP5,
AT5G25270, GDH3, GulLO1, VCS, RHM1, AT2G44670, AT4G28450, OFP4, CKX3, ABCA2, BBD1, THX, AT5G63370, SUFE2, AT3G57200, MIR169h, AT2G38790, XRCC4, AT2G37730, UBC12, GRI, AT1G71240, AT5G24155, ABCG13, AT4G35070,
CLE43, AT3G60260, AT3G43610, AT4G19160, AT5G10770, JAZ3, UGT73B2, AT1G72510, OSB3, AT4G27190, AT1G49500, TPS8, MIR405d, AT2G46150, AT1G14250, AT4G14920, ckl10, WPP3, AT1G45010, SKD1, ABCC2, AT1G33110, AT3G57220, AT2G04115, AT5G32450,
AT5G09490, CYP90D1, AT3G44091, AT3G27180, GAE6, AT1G36310, UGT73C6, MED6, AT5G25310, GH9B18, AT1G64590, STIPL1, BIN4, AT4G12490, AT4G15750, AT1G76210, GLC, AT5G46680, AT1G09510, GEM, SNF7.2, AT3G03440, MGP1, AT3G45660, BTR1L,
AT3G17070, PSI-P, ROPGEF13, XIB, MYB64, ECH2, LSM6A, CMT2, AT3G26100, MYB95, PSK1, AT2G04810, UBC22, TAF2, AT5G22788, AT3G02910, PIN6, AT3G57030, AT3G52800, AT5G43180, CIPK12, AT4G29070, AT1G20310, AT1G62210, AT1G59453,
MGT5, SESA1, AT1G07820, AT3G52060, VIM3, NRPB8B, MIR2111a, AT5G59050, AT3G15690, AT5G17740, eIFiso4G1, AT5G11325, SWEET7, AT5G59130, NAP5, CYCT1;1, THO1, AT5G02580, AT4G34690, AT5G02080, AT5G44375, GLTP1, RHD6, AGO3, AT2G03610,
AT3G58110, LYC, PERK8, MIR172a, AT1G75900, AT5G53020, AT5G24230, PRXR1, AT4G03505, AT5G04160, AT1G05310, AT1G20430, G-TMT, AT4G13690, AT1G76720, KCR2, Phox4, bZIP19, AT-HSFB2B, HXK1, PSK3, RGTA2, BON1, TRFL6, AT3G19895,
AT3G58960, XIC, AT3G49970, AT2G21465, AT5G03345, AT1G51355, AMR1, AT1G42525, AT1G14040, CYP94B2, AT5G37473, AT1G13448, ISA1, AT5G51680, PUM25, AT5G11550, MCM10, UGT85A2, GH3.3, AT5G51910, MTP11, AT1G27050, U3B, AT1G23710, PDIL1-3,
SVP, AT1G55890, AT3G22142, AT4G24015, AT5G23430, AT1G04445, AT5G66650, AT5G01990, AT1G77460, AT1G44960, AT2G22520, ADC2, CAM9, CYP71B30P, AT2G23910, AT4G09170, CPC, AT2G43470, LOX4, UBC37, ATC, AT2G38995, AT5G38010, AT3G10980, AT1G77525,
ICK5, AT3G61270, AT4G10630, GATA20, PAP1, AT1G28700, AT5G66860, SPDS2, AT2G42550, AT5G62900, BGAL5, AT3G59415, AT5G52420, LSH7, MT2A, AT3G53360, AT1G65352, GH3.1, AT4G13190, AT3G15470, SKIP2, LSH5, AT5G44010, AT1G11560, PRF1,
CHR24, AT1G01830, AT5G57815, PK1B, AT4G01090, NUB, THFS, AT3G54800, AT3G08030, AT5G66550, AT2G24550, AT4G09160, CSLG2, AT4G16970, ABCG33, AT5G67620, AT3G29800, CPK26, AT5G41908, AT2G32970, AT1G30814, ESR1, AT5G63180, AT5G59055, AT1G05840,
AT4G39130, ARP5, AT1G03610, AT3G62040, MAD2, PERK4, AT4G23970, GATA13, AT3G01740, SRS3, AT3G14540, AT1G11200, AT5G24390, SIS3, CYP86A7, emb2735, FLA9, AT1G48540, BEL1, AT3G48980, MIR167b, AT3G60690, MIR166e, AT4G22630, AT4G33160,
AT2G41960, E1 ALPHA, SLOMO, NAC3, AT2G41445, AT3G52302, AT1G30350, WAKL6, UPL7, AT4G18670, AT3G46650, AT1G55690, RRA3, AT1G16560, SKIP3, AT3G52070, AT3G10240, AT1G47278, AT4G23900, GID1A, AT3G11690, EDD1, REF6, LTP2, AT3G25400,
DRM2, AT4G02005, AT1G70640, BBX30, IBS1, AT3G27520, AT3G27270, AT4G23880, AT1G12530, CAT3, AT5G63080, AT3G07425, MYC3, AT2G04360, AT4G39820, AT1G18871, TBP2, AT5G47000, AGD13, AT5G52430, MIR393a, AT3G51720, AT1G27700, AT2G05642, AT5G07970,
ATL5, AT1G75260, VPS24.1, AT5G51570, AT1G64600, RL4, AT5G22560, AT2G22460, AT1G74870, AT2G34510, GH9B13, AT1G04360, AT2G44380, AT3G56590, PUB23, ChiC, RUP1, RPH1, SAC3C, AT3G04903, AT1G28815, SUE4, CESA2, AT3G21351, AT1G12990,
AT5G25360, AT3G43402, AT3G47210, AT1G64530, AT5G09540, TMT1, SEC6, MYB50, AT4G30250, AREB3, AT1G15180, AT2G44230, ORP4B, SIB2, AT3G26610, AT1G62510, AT1G19620, AT4G23050, AT3G62620, AGL71, AT3G29140, LTI78, AT3G05770, AT1G05950, LTP,
AT3G43890, AT5G08570, CID6, AT2G36810, MUB5, CML43, AT4G25400, AT4G25800, AT5G11310, AT5G46070, AT3G44713, AT3G04732, D6PKL1, AT4G05497, RHA3A, ACS11, AT1G21090, AT1G70250, AT3G48275, APK1A, CYP89A2, AT4G24790, CYP705A19, AT4G39590, HTB9,
AT4G39320, CYP716A2, VAR3, AT2G25409, AT1G32928, IAA6, AT1G06137, VPS60.2, AT5G09876, AT1G67150, SFH3, AT5G10278, PIF4, CMT3, ENODL12, scpl3, AT1G78210, EMB175, AT4G18395, EMB975, AT4G22870, AT4G16045, AT5G03820, NOV, AT1G26680,
AT2G33160, AT5G40030, REP, AT2G30690, AT1G08592, GLT1, SDHAF2, AT3G14250, AT1G78260, AT2G03570, AT5G10780, AT5G23520, emb2410, AT1G59880, AT5G54020, PP2C74, AT3G42860, AT1G28740, AT4G35850, AT2G15260, DAR7, ABCG21, AT2G27270, AT1G58265, AT1G01300,
AT5G58720, AT1G60370, AT2G43580, AT1G28180, NQR, RGL1, AT4G10210, GA2OX6, AT5G03550, DHNAT2, AT5G04520, AT3G45935, HIPP20, AT1G04490, PHE1, PA2, TRN1, AT1G61280, AT5G51730, AT1G68030, UNE4, MIR395c, AT5G43830, AT1G53640, AT5G02170,
DRP5A, AT1G76580, AT1G62970, DIC2, RR12, AT5G42690, AT3G13830, AT1G32910, AT4G32030, AT5G19350, AT3G15800, AT4G33720, AT3G51070, AT1G33090, AT1G72760, ELF4-L1, PHB, NYC1, AT5G65900, GSTF14, AGAL1, AT5G18661, DHAR1, AT3G32980, AT2G45460,
AT3G45243, LpxD1, AT3G51210, IQD23, AT4G04990, PUP8, SOB3, AGL93, RALFL7, AT1G03570, AT1G76350, UGP1, SK9, SPX4, AT4G08570, AT5G36230, SYP21, AT2G14870, AT3G21080, SK11, AT3G02220, AT3G47980, AT5G67170, MIR163, AT2G05360,
AT3G42870, AT2G27320, PUB19, AT5G65925, EMB1030, GSTU9, AT1G02060, AT5G59360, CRR2, AGP2, LCR21, LCR81, OEP37, AT1G15772, AT3G21950, AT3G50020, AT1G26970, ADT2, AIRP2, UMAMIT33, PLP1, AT4G39040, FCA, EXPA17, AT3G53010,
AT3G51010, MYB42, AT2G34540, IDD11, AT1G23120, AT3G49210, CLE12, UGT84B2, SOG1, SLK1, AT5G66910, AT4G11270, STS, AT5G38378, AT2G28690, AT5G64980, TBL10, AGL90, PIP2B, AT1G14330, SUC2, ATCOAE, AT5G17040, UBC17, AT3G11110,
AT1G11572, AT5G45715, PIP1C, AT5G45640, RLP32, AT3G07310, AT2G30930, AT1G72350, AT1G15930, BBX21, AT3G29785, AT5G54870, AT1G73580, LCR16, AT1G23770, AT3G13560, AT4G37690, AT3G50730, AT3G06142, AT2G33180, AT3G61400, MC6, CPL3, AT3G13760, AT5G40630,
AT1G30320, MEE66, AT2G23985, POR, AT1G29025, AT5G57170, GATA23, AT5G61670, AT5G39980, AT5G12000, AT4G15420, AT1G16489, GRF1, RLP20, AT5G42210, RAB7A, DRNL, AT5G04310, CIPK5, AT3G59370, AT3G18900, AT5G22580, AT2G21820, PHP, ICK3,
SPY, AT3G62220, AT1G28395, NOI, POK2, AT4G09830, CIP111, MLO2, AT2G41250, AT2G24880, AT3G47490, AT1G61670, AT3G06570, AL6, GAPB, GL22, ACT3, AT2G05330, AT3G54625, AT4G27660, AT2G27770, AT4G03635, AT5G35525, AT5G06050, WUS,
AT5G46840, AT2G18876, GAMT2, AT3G55140, AT2G28970, AT3G21610, APC4, AT3G29720, AT2G04680, CAM3, AT3G46860, WRKY53, GSL1, AVA-P4, OFP12, AT3G13437, AT4G19800, AT4G10330, AT4G00872, AT2G31432, AT3G47580, AT5G44250, AT2G34580, AT1G61750, AT3G61825,
AT3G13510, AT5G42290, AT3G10040, AT4G16180, ABCB17, AT1G72600, AT3G50280, AT3G30730, BAG2, AT2G02640, AT2G17160, AT5G38690, AT4G17000, AT1G52050, AT4G12690, ADAP, TIP2;3, AT1G14300, AT4G14620, AT2G35760, AT1G36622, AT4G02325, LUP1, AT1G19960, RAD51B,
AT1G27030, AT5G01250, EMB1895, AT5G66960, AT4G28350, AT2G19010, TRN2, ATG8E, MYB113, RTM1, SDH4, AT5G25820, EDA11, AT3G20966, AT5G08760, HDA08, MBF1C, AT2G38550, AT3G56160, AT3G13000, AT5G36002, ILA, AT3G07940, AT5G60090, AT1G59885,
AT2G41312, AT5G18710, SPO11-2, CYT1, MLP31, AT3G26920, AT4G19150, QRT3, AT5G62627, AT2G28540, AGD1, AT3G50337, PLA-I{gamma}1, AT1G80780, GrxC5, XK-1, AT5G24890, AT4G32390, AT4G26120, PLP6, MES17, PGL4, AT5G41780, CYP87A2, AT1G78470,
NADK2, UFO, AUF1, DAZ1, AT1G55460, AT5G61350, CP1, CKB3, TRM8, AT3G22072, AT3G53250, EPF2, AT1G72570, AT5G10540, GulLO7, GGT2, FAB1A, NUDX27, AT5G42840, CSR1, AZG1, AT4G17440, AT1G20240, AT1G16020, AT3G16895,
AT5G43040, AT5G48590, NET1B, AT2G27420, AT4G07825, AT5G46150, UGT87A2, BGAL8, AT2G21090, DEG5, AT1G19330, AT1G05205, LOS1, MES16, AT4G14746, AT1G30020, LAC17, NAGS1, GUN1, HYL1, NAC014, AT2G10440, AT3G62310, AT4G01730, FAAH,
AT1G78810, AT5G44910, AT1G72850, WRKY35, KOM, AT5G13917, AT4G05460, bHLH121, SCN1, AT5G26010, RCI2A, AT1G29840, AT3G14460, PIP5K1, AT1G59740, AT4G06688, AT1G77655, VAMP721, HIT3, BGLU9, WRKY17, CAD1, CSLE1, AT3G28830, GSR 1,
AT2G36730, AT2G17740, CYN, PKS4, AT1G76070, AT1G29179, AT5G42350, AT1G29620, SYP32, AT5G20440, AT3G44870, AT4G31030, AT2G02700, AT1G65110, AT5G40590, TRM82, AT5G14680, AT1G78230, AT1G04985, AT1G14960, PEN3, AT5G61940, DHDPS2, AT3G23550, AT3G59910,
AT1G57580, DUR, AT1G64680, CYCA3;3, AT3G52561, U1-70K, AT2G24700, LLG3, AT5G25030, AT3G42970, AT4G09620, AT1G11410, AT1G52420, AT3G57540, AT5G42905, NPC3, AT3G48940, UXS3, FED A, AT1G30860, ACR12, SERAT2;1, TLL1, MNP, AT2G33170,
AT5G02590, AT5G16700, NSH3, AT1G53620, AT2G19650, GulLO3, AT1G75810, ABA2, AT5G36130, GTR1, SPL1, AT5G41605, AT5G55110, AT3G18640, AT3G23145, AT5G48510, AT5G55508, AT4G29450, AT5G49990, RSL4, ERD3, HAT2, AT4G01335, AT1G60740, AT5G42440,
AT3G53100, AT2G40360, GNC, AT2G02030, AT4G21920, PDLP1, AT5G56240, AT4G00200, AGL23, CEP1, GLIP5, FBH3, AT1G64800, ERD7, KCS9, UMAMIT26, TPK4, GLUR2, AT5G26290, AT3G13990, AT3G13310, AT1G76200, NFU1, PFK1, AT5G54400,
BRIZ1, FT, AT1G08590, AT5G38400, AT5G09880, PGSIP5, AT4G35130, AT4G33740, AT3G62120, AT1G19086, SUC5, AT1G11920, AT5G24580, AT3G47380, AT5G11750, AT1G04171, RARE1, AT1G68410, CYP712A2, AT4G17240, CNGC6, AT5G16890, SUMM2, IQD28, AT5G60010,
AT2G39805, DGR2, AO1, AT1G26300, AT3G47160, AT4G37660, PLA2-ALPHA, AT1G44085, LBD9, AT1G43580, AT4G36750, AMT2, AT2G34700, CAX3, RWA2, AAP5, AT1G72480, AT1G32225, SMT3, AT3G59250, AT3G54740, GSTF3, PKDM7D, AT4G17486, 2-Cys Prx B,
AT5G58200, KASI, TOP1ALPHA, AT1G10140, AT4G27850, AT1G60460, CYP91A2, TBL18, G3Pp1, COPT2, AT1G01170, AT4G18180, IWS2, PIMT1, AT2G45820, CH1, AT1G06050, AT5G06350, AT1G23074, AT1G26208, AT2G02600, GOX3, AT3G59590, AT2G14060, BAG5,
AT5G44820, AT2G35070, CNGC7, AT5G15008, AT4G32930, AT5G46610, ATG6, PCFS4, AT1G30660, TCH3, AT1G27040, AT1G29780, AT2G19060, AT5G24500, AT4G16220, AT3G29636, AT1G44010, FBX2, ARCK1, AT4G14490, AT5G37440, AT1G11010, GRP23, AT4G18940, AT5G50040,
AT5G62130, AT4G08691, MES1, AT1G14940, GSL03, AT1G07470, AT3G10300, AT2G16200, ZIP10, AT1G26796, AT1G21660, ATB BETA, PAP18, AT2G24545, AT4G04750, RHS8, NF-YB8, AUX1, AT3G16160, AT1G55590, AT4G39420, AT5G61590, AT1G32375, TOM1, AT2G04920,
UGT88A1, CYB-1, LTPG1, AT1G26620, AT3G09863, GGH2, AGL21, HTB11, DIR6, AT5G49665, mtLPD1, AT3G18840, AT1G47885, AT3G51290, LCR48, AT3G52550, AT5G35570, CCD8, AT5G03130, AT5G54990, AT3G49115, AT5G04860, AT5G15940, AT5G04020, AT5G08391,
AT1G53950, AT3G15300, SQP1, ROPGEF4, RTFL19, AT5G40720, AT5G58595, AT3G05905, MSRB7, AT4G22800, AT4G28300, AT4G15060, IDH-VI, MIR399f, CSLB02, AT1G27710, AT1G26690, AT1G01250, AT1G09812, ARAB-1, AT1G55760, AT4G22980, AT2G33490, AT3G16180, AT5G59650,
AT3G05685, AT2G22160, AT4G17790, SHN3, AT3G61290, AT4G02840, AT1G52380, AT3G50290, AT5G45480, AT2G43610, AT2G35290, MYB55, BSK1, RTFL5, AT4G33150, KAI2, LCR12, IMPA-5, NPQ1, DREB26, EXL7, AT4G38660, AT2G36110, AT1G67035, AT3G49930,
RALFL16, ERF53, AT5G53486, MIR403, scpl40, PRPL35, PLC9, UGT73B3, AT1G26530, MYBL2, AT5G42500, COR47, AT4G17780, NAC103, AT1G53790, AT3G14280, AT2G19390, AT3G11920, CNGC18, AT4G12950, AT5G08520, AT5G43740, AT2G38330, RDM4, ABCG18,
SDR3, PAB1, AT1G52750, AT2G36090, AT4G20470, AT2G43490, AT1G22550, WAT1, AT1G29550, AT3G06480, GASA1, GIS, MHX, AT5G38820, AT2G29340, UMAMIT45, WIP4, RAB8, AT5G61605, HB32, TGA4, AT5G53780, AT3G13040, NAI2, AT1G19340,
AT5G11225, IAA16, AT1G09010, AT4G36105, AT1G77790, NIMIN-3, AT1G07885, AT1G48195, AT2G04675, AT5G37530, AT5G21050, ADA2B, Hsp81.4, ISU2, TCP11, AT4G14368, RKD5, ROPGEF6, ATMS1, AT4G00890, AT1G69550, AT1G74910, PGAZAT, AT1G69710, KT2/3,
ARF9, AT4G01020, LSU4, AT1G78172, NUDX1, AtMYB103, AT3G49400, AT3G11560, UGT72E2, AT5G41350, ATX1, AT4G37510, AT5G01225, CYP71B28, AT1G45163, AT5G52760, AT1G02080, AT1G10900, AT2G25420, NEK3, AT1G62863, SPR1, CRCK1, CYP81D3, AT1G23050,
AT2G28960, OPT8, CP12-3, CYP76C6, AT5G26250, AT1G32520, AT5G45095, AT5G66710, AT4G24565, AT5G43920, VHA-A1, AT4G23520, ATH1, AT1G78460, BGAL12, AT3G61610, AT1G60590, AT3G30580, AT3G52680, AT5G50100, MAPKKK17, AT1G23000, AT3G06210, AT1G28120, SNRK2-8,
NRPE3B, PHB4, AT4G16765, CYP71B26, TUB6, AT4G26385, AT4G26255, AT2G18970, AT5G22550, 5PTASE13, AT2G43445, SAY1, AT3G07500, AT4G23670, MDAR6, AT3G42140, HWS, LPAT4, LCR18, AT2G27900, XTH14, AT1G45243, AT5G45020, AT1G14680, MIR166g,
RGE1, HAB1, PUB17, AT4G26380, AT4G18440, NF-YA6, ML2, NPC6, TDR1, LCR24, UBP3, TSF, AT2G30615, AT3G22600, FLC, PDF1.5, AT5G38920, CER9, PEL1, AT1G51730, AT5G20670, AT5G35930, AT1G65180, AT1G29010, AT5G66985,
AT1G76955, AT4G17998, AT1G77290, CBL9, ATCS, AT4G10530, SCPL12, AT5G65205, AT2G27060, AT5G21280, KRP2, AT5G52150, AT3G24640, AT5G04970, AT1G27210, STR16, AT5G13210, AGL72, AT3G03000, MYB122, AT5G07152, AT1G29640, AT5G37560, EMS1, AT5G47070,
BGLU21, AT3G55180, AT2G35208, MLP43, CIB22, AT4G39830, AT5G26100, TRB1, AT5G22390, AT2G18630, AT2G32240, PTI1-4, AT1G31240, AT5G17350, AT1G10490, AT2G03240, PPCK2, AT4G34330, AT3G11385, AT5G52730, AT3G26800, HDT4, AT3G50674, AT5G62350, AT4G18380,
HMGB1, AT5G47480, AT4G16030, PDH-E1 BETA, NOGC1, AT1G74830, VEP1, AT2G41130, AT4G30750, AT3G57850, AT3G50560, AT4G21630, AT1G79510, AT1G68960, AT1G55360, BGLU16, AT2G03667, AT4G24140, AT5G62420, AT3G22845, AT4G21580, PRE5, AT2G38820, AT4G19110, NUDX25,
AT3G18282, sks16, CYP705A1, AT3G01190, CYP96A1, NRT1:2, CYP710A3, CPK6, AT3G28540, AT1G75090, emb2458, TOM6, AT4G36700, AT5G26970, LOV1, ABCB7, PYL1, AT5G39365, AT4G11350, AT3G17100, ARP7, ACA.l, AT4G30350, ZFP7, AT1G04800,
AT2G01900, AT2G43560, AT3G14920, NDA1, AT3G30345, AT5G57770, AT4G11870, AT3G60647, AT2G27950, AT2G44220, AT2G31540, AT3G45440, CLE11, AT5G01760, AT4G15470, SKS2, AT2G01690, AT3G07730, TMT2, AT5G15200, SUR1, AT1G11710, AT4G32560, AT4G14270, AT4G17612,
FLA16, NDPK3, AT5G15010, PLDALPHA3, AT5G19580, MIR169b, MSL9, PLT1, AT5G40595, AT3G21540, GIP1, AT5G38310, VHA-A3, AT4G19670, AT1G57570, OBP1, AT4G16695, AT1G65070, AT1G55750, AT3G50695, AT3G28460, scpl35, AT5G01881, AT5G44390, NF-YA9,
PIF7, AT5G43720, GS2, AT3G03580, AT3G23090, AT3G61920, AT3G46190, AT3G17550, GolS5, ZFP6, LYK5, TAG1, AT5G03010, AT2G20940, AT4G15610, ABCB1, AT5G40570, AT5G27930, AT1G03890, AT1G26790, AT3G51410, AT3G60560, AT1G54700, AT1G06330, AGL19,
AT4G39795, AT2G36026, AT5G22810, AT1G70190, GIF3, AT5G38620, AT3G44140, AT5G48280, UMAMIT38, AT1G50870, AT5G22890, AT5G47590, AT1G15650, AT1G77100, AT4G29103, AT1G53080, RHB1A, AT1G62050, AT3G53400, UKL3, OPT5, AT3G20260, AT4G01925, AT3G15534, AT2G10931,
AT2G46140, LPR1, AT5G51670, AT2G43800, NAC1, UXS6, REM1, AT1G70120, AT2G36255, AT3G32180, AT3G03828, GA2OX4, AT2G36480, AT3G27825, AT2G43260, AT2G01480, AT1G69900, ROPGEF5, ABI1, AT1G66540, AT5G02860, AT1G58390, AT5G54790, WRKY22, AT4G09090,
AT5G56530, AT2G20230, AT2G42990, AT5G66817, AT4G21215, AT3G54830, AT1G26799, AT1G26510, AT1G28240, AT1G48190, SBT4.12, AT1G36390, UGD3, AT3G55290, AT2G40745, SYTA, MOB1-like, scpl22, AT1G67300, APT3, SSI2, sks15, AT1G20130, AT5G61240, AT5G20736,
AT5G23650, AT1G19230, AT1G74320, AT3G20650, MIR867, TCP3, AT5G35180, DUO1, CHX23, AT5G38980, SNRK2.7, AT1G07705, AT1G14060, AT1G63480, THI1, LAF1, AT1G63640, TLP10, CSY1, MKS1, SPIK, MEF3, AT3G28820, AT2G46320, NADP-ME2,
UBC13, AT3G54570, TINY2, AT3G50580, AT5G14480, AT3G22810, AT1G66245, AT1G13605, CAM7, WAVH1, APR1, AT1G56270, AT1G23149, AT4G20000, AT2G41380, CPT, AT3G14560, AT4G15765, AT2G43600, AT3G15700, AT3G23370, AT3G07900, LAC7, RD21A, AT2G17600,
AT3G21710, ZW2, BZIP25, NAC028, AT4G10110, scpl33, AT3G25805, VDAC3, AT1G12390, MRE11, AT4G02690, AATP1, AT3G27910, AT2G36550, AT5G19710, RVE2, GATL6, AT3G46310, RRP41L, NTRC, AT5G43150, AT1G06450, AT3G11590, AT3G56260, MYB14,
MFDX1, PDX1.2, AT3G20150, RPS15AD, AT5G42223, AT5G51520, LINC2, AT4G39745, AT3G59680, AT2G25185, TBL2, AT1G76670, SEP3, RH39, CRK, AT5G15180, FIM5, AT4G22214, AT2G45180, AT1G13609, NPR1, ZFN2, CYS2, CYP72C1, APG8A,
TRXF1, AT5G64430, AT5G48470, AT1G75360, AT5G39330, AT4G00695, GH9B6, AT3G56500, UGT78D2, AT4G35750, JAL31, IIL1, cwINV6, AT4G23770, AGL80, AT1G74990, AT2G40710, PETC, AT5G24940, LCR63, AT2G38370, AT5G42430, ABCG35, AT1G57906, AT3G05540,
AT5G60140, AT3G03456, AT1G53180, AT2G38800, GTL1, AT1G54500, AT3G60710, AT2G15590, AT5G02180, MYB59, AT1G05700, AT4G29950, AT2G18530, LBD25, LBD15, AGP40, AT1G67455, SWN, PP2-A7, AT2G36815, AT4G05490, TPL, VAM3, AT5G63190, TBL5,
bZIP68, LSM6B, ADS2, MPK19, IRT3, EMB2794, AT4G09520, AT5G20885, APRL6, EMB2279, LHCB2.3, AT4G14930, AT5G35940, AT3G10974, PAP2, NRPB9B, AT2G16490, NAC073, AT5G44065, AT3G18560, ACR9, AT5G02930, AT3G05130, AT2G36030, AT1G65483,
CLE13, AT5G61170, LSH6, AT4G32924, ACA7, AT5G18085, AT1G07580, AT2G46640, AT3G27610, AT5G49140, AT4G22560, AT2G37580, AT2G26160, UPL4, MPK9, AT5G20640, BZO2H3, AT1G48530, AT3G28690, PHOS34, AT3G23850, AT4G31130, CDC20.2, AT5G19740, AT1G02074,
CKL13, ABCB9, AT1G13780, NAC075, AT4G02480, AT1G02070, AT1G47820, AT3G52920, AT2G36440, AT3G05170, AT4G00752, GLR3.4, RRG, COBL8, AT1G76620, CYP735A2, AT4G16430, ATSK12, MIR397b, AT1G60200, AT1G28940, Kin3, AT5G39370, AT3G59850, AT1G49330,
TPPE, AT4G09500, AT4G20460, AT4G00525, AT3G12390, MBD6, AT5G59940, AT4G17430, AT3G04390, SWEET17, AT5G19170, HYP1, AT5G14920, AT1G30130, AT4G17520, AT2G40760, AT5G43520, AT2G39320, AT4G36980, THO5, AT1G08760, NHL2, AT3G57800, AT5G45530, AT4G21060,
AT2G28315, AT1G16930, AT4G35160, FC2, AT3G01730, CYP71B34, GILT, AT2G27520, AT1G76480, AT1G02360, AT2G21110, CES101, ROPGEF3, PSBY, DMP7, CXIP2, AT1G08900, AT4G17975, ARIA, AT5G18610, AT3G55540, GSTU12, AT5G65207, AT2G47340, AT1G23270,
WRKY61, PARVUS, CIPK21, AT5G24000, UBQ8, AT3G55573, AT5G08390, AT2G33320, AT2G14692, VIT1, PP2CA, MDP40, ARD3, AT2G42975, GYRB3, MUB6, AT1G02475, AT1G49050, AT1G08940, PP2A-4, AT2G34200, SWEET8, AT5G54520, AT1G56090, AT2G05914,
AT5G44660, AHL22, AT3G05810, SPA4, AT4G11845, TCP8, AT2G29710, ZIP12, MYB109, FUT4, AT5G14290, AT5G46160, AT3G61300, AT1G20735, AT3G43940, AT5G65470, IOS1, D-CDES, AT4G13400, ENODL19, AT1G01490, AT1G03982, AT2G41990, AT1G26800, ILR3,
TGG3, AT5G27340, AT1G76110, AT5G52901, NRT1.9, AT4G08028, AT3G03160, AT1G30600, AT2G14710, AT4G23895, LSU2, AT4G18205, CYP71B25, TIM10, PSAE-1, U12, AFH14, AT1G47680, WRKY36, AT2G24960, AT4G00910, AT5G28740, UGT84A1, AT4G25770, PER4,
AT5G40520, PIF3, AT1G21670, AT3G62907, HFR1, MIR829, GLIP4, AT5G55580, LCR20, bZIP7, AT2G20463, AT4G28830, AT4G27300, BAM7, AT3G28780, AT1G08610, AT1G10110, AT1G14070, AT2G27200, AT3G54790, AT1G49680, AT5G67455, AT3G46270, AT2G47670, AT1G34110,
AT1G26558, BSK10, AT1G75800, ABCA3, SEN1, AT5G46710, AT3G44940, AT4G16451, EXO70E1, SUMO5, DIM1B, AT3G12830, AT4G21745, GH3.4, ALN, AT1G14450, AT3G23255, IDL1, AT3G14260, AT5G61970, ARF8, AT4G04601, ROPGAP3, SNRK2.2, PAO5,
AT3G05525, AT1G06060, SNF7.1, AT1G29220, AT3G06130, AT1G65484, PDLP7, AT4G29270, AT3G13240, AT4G33310, AT1G06265, AT1G59865, AT1G34040, GLX2-4, AT4G21445, AT5G15750, TET13, CYP71A24, AT1G18290, AT2G40560, UBP16, AT4G00651, AT4G30990, AT2G39040, AT1G31772,
SBTI1.1, BON3, HB-2, ERF3, SKP2A, ASP3, AT3G28440, TBL38, AT4G12360, AT1G56050, AT2G19893, OCT3, LCR68, PDCB1, ESL1, AT4G16155, CYP71B11, bZIP42, SUC1, AT2G02780, FUC95A, AT3G08762, CuAO1, AT5G45360, AT4G16610,
AT3G13062, DL1C, QWRF3, AT4G28915, AT5G44530, AT3G45390, AT2G39590, AT3G25600, AT5G04440, AT2G25210, AT2G38600, AT5G36000, AT3G28870, UGT85A5, PCB2, CML30, MYB82, AT1G53930, AT2G43370, AT3G22022, AT4G38900, AT2G21420, AT5G45760, AT3G55060, AT4G07524,
AT2G15695, AGP18, AT1G07330, BBX28, AT5G17140, AT2G36920, CNGC12, AT4G23390, AT1G61770, ABIL3, AT3G04860, PGR5-LIKE A, AT1G12020, GLTP3, AT4G05265, IAA7, AT3G48230, AT3G51360, AT4G18422, ATL9, EDA39, GAMMA CA1, AT2G05430, PCS2, AT5G28442,
AT3G04920, AT1G09440, ETR2, TPX1, AT1G33600, AT4G16090, AT1G52450, AT4G22233, PDC3, AT1G10380, HB33, MYC4, AGL79, CKX7, AT5G18260, AT4G14990, AT5G01300, AT1G19650, AT2G20635, AT1G74750, PTAC13, BGLU8, AT1G67330, LSM1A, HIPP22,
AT5G06770, PEP7, B ALPHA, AOP1, AT5G59760, FBS3, AT5G41470, AT1G47340, AT1G28020, WRKY6, AT4G32020, GLR2.2, EMB2369, TADA, AT4G17800, AT1G49110, XERO1, AT1G48325, NF-YA3, AT5G41774, PRA1.H, AT3G15610, AT4G01130, AT1G04625, AT1G31530,
AT1G51823, AT5G20700, AT3G03980, AT4G17585, AT1G32385, AT1G20823, AT5G24010, AT5G19257, AT3G59730, AGP16, AT2G36320, SHV2, AT3G21960, PDF1.2, MUR1, AT3G48970, AT5G06280, AT4G01735, PYK10, AT2G01310, AT1G67650, ZIP2, AGL26, AT1G02990, AGP13,
AT3G05327, AT4G15730, AT4G35670, VPS24.2, AT2G32450, AT1G51030, RKD1, AT2G46940, AT1G77520, GSTF5, AT3G13120, AT1G73510, AT5G65166, AT2G34315, AT2G46550, CSLD6, AT1G08170, AT1G28710, MES13, GIK, SBT3.5, GLP9, AT1G80470, AT3G06760, AT1G29240,
CYP79C2, GASA4, AT4G13965, AT4G28460, AT2G28810, iqd8, AT2G23360, AT1G71866, PME7, AT1G23970, GAE5, AT1G61500, CASP5, AT1G65000, IQD1, AT4G35030, SEC15B, AT3G61755, AT2G31560, LPPepsilon1, AT5G61140, AT4G14000, MGP2, AT1G51320, LysoPL2,
SAG13, Rap2.6L, AT2G18910, AT5G63220, AT3G02740, AT1G73110, AT2G26100, AT1G17350, AT5G11730, AT5G05280, IGMT1, HMGB2, XLG3, AT1G55205, BTF3, AT5G15700, AT4G13620, VSR6, UNE12, PIP1A, AT3G16930, RLP11, AT2G27460, AT1G77400, STP12,
AT1G76820, PIP2;4, AT4G14820, LEA18, UCL1, AT1G64320, AT3G26550, YAB3, AT5G28300, AT3G50230, AT3G59455, TPS4, AT1G77600, AT1G77330, MIR866, AT5G57610, AT1G20070, EDA5, AT5G56840, QWRF4, AT5G50060, LON4, AT4G09100, BSK4, DES-1-LIKE,
AT3G07195, AT5G09210, SVL1, AT3G01513, AT4G16070, BCAT7, AT4G04077, AT5G47970, AT3G50682, ALF5, PAP12, BGLU31, AT5G15500, PIP1;4, AT5G19500, AHP1, SMG7, AT4G31230, ATG2, IMPA-9, AT5G55856, AT2G07110, AT1G05575, AT5G11000, COV1,
AT1G05835, AT5G53940, emb1441, AT4G04960, BRCA2B, BAM4, AIR3, AT1G73530, AT1G23330, WRKY66, AT3G06330, AT1G64840, AT1G27850, AGL95, AT2G41178, AT3G15350, AT4G09060, AT1G32780, AT4G05140, AT1G30710, AT1G75060, RBP31, AT5G24206, AT4G18570, AT3G45710,
AT3G17998, AT5G64552, IRT2, IDL2, AT2G20420, AT4G12210, AT4G26210, SBP1, AT2G25980, AT1G56145, AT4G33280, AT1G26797, TBL23, AT1G15002, AT3G49410, AT1G11360, GSTU25, AT4G02340, AT3G49790, AT3G62990, AT1G10740, AT5G10990, AT1G72420, ABCG17, AT5G01712,
AT1G67760, AT2G32785, AT2G29810, AT5G01790, AT5G39560, ACR5, ABF3, AT4G09690, AT4G21620, GTE4, PI4K GAMMA 7, TPS10, SCL5, AT5G05250, PDE338, TTG2, AT5G12880, MYB60, UBC18, AT5G58340, AT5G46530, AT2G28220, AT3G44326, SPT1, MYB76,
AT3G61930, CYP71B7, CUC2, AT4G16560, RH8, AT1G19240, AT5G55370, AT1G16000, AT3G01324, AT1G49260, AT3G05920, GAUT2, AT1G12540, KIN10, AT5G03990, LOX5, AT4G27657, CAT6, AT5G44345, AT5G04760, AT4G14050, SOL1, AT3G22968, AT5G04750, ELI3-1,
CSLC12, AT1G51970, AT3G01720, ATL15, AT2G04280, AT5G23460, AT4G35690, BGLU17, AT2G26230, CHX17, AT5G51560, SK3, PRA1.B2, AT1G16250, AT5G55410, AT3G20610, AT1G06440, OFP13, AT5G36200, AT3G18952, NF-YB5, AT4G08867, maMYB, GSL8, AT1G56150,
AT3G56600, SDG40, CM3, AT4G39020, CCB1, AT5G18130, AT2G31370, AT1G04140, AT5G43670, AT1G77682, emb2739, AT5G46660, AT2G32487, AXS2, ICK1, AT5G24320, RSL1, AT1G20970, FD1, ABCB4, GDU7, LCR, ZIP9, AT5G39030, AT5G18780,
AT1G53420, AT3G21940, AT4G15460, FLA7, AT1G51230, LYK4, AT3G23020, AT3G14840, AT5G18090, AT4G11355, AT5G02990, AT2G24060, GDI2, AT1G14430, MUM4, AT4G10200, PLS, AT4G39270, EXPA12, AT4G23882, OPS, AT5G01710, AT4G23080, CS26, AT3G26050,
AT2G28040, AT5G37470, AT5G59140, AT3G57680, AT2G22930, AT2G16405, AT1G24250, AT1G32583, AT1G19200, AT5G24760, AT3G26910, AT1G48070, AT1G63870, AT4G00810, AT1G75460, AT4G17610, DPMS3, HIPP21, IP5PI, AT5G35603, SNX1, AT5G63710, CT-BMY, GLU2, NDA2

Family: HB
Product: homeobox 51
GEO sample: GSM1925336
